Organism: Rattus norvegicus
Source: NCI-Nature Pathway Interaction Database, Enrichment Map gene sets
Note: members projected from human orthologs

Genes (52):
Eomes, Lck, Mtor, Faslg, Stat4, Stat5a, Stat6, Rela, Nos2, Ccl4, Fos, Stat1, Cd3g, Ccr5, Atf2, Il12rb2, Cd247, Nfkb2, Rab7a, Il18r1, RT1-Db1, Stat3, Il12b, Gadd45g, Ifng,
Il2rg, Cd4, Il18, Ripk2, Mapk14, Gzma, Socs1, Il1r1, Il2ra, Cd8b, Cd3e, Il12a, Nfkb1, Map2k3, Jak2, Hlx, B2m, Sphk2, Gadd45b, Il4, Cd3d, Il1b, Map2k6, Cd8a, Il2,
RT1-Da, Tbx21

Pathway: IL12-mediated signaling events
